Curated Gene Ontology annotations of one organism
Evidence codes: EXP inferred from experiment

extracellular region (cellular component, GO:0005576)
- P58370 (Alpha-neurotoxin homolog 8): located in, EXP PMID:21515432
- Q9PRI1 (Alpha-neurotoxin homolog 7): located in, EXP PMID:21515432
- C6JUP3 (Three-finger toxin MicTx3): located in, EXP PMID:19291316
- Q9PUB7 (Alpha-neurotoxin homolog 1): located in, EXP PMID:21515432
- C6JUP2 (Three-finger toxin 3FTx-2): located in, EXP PMID:21515432
- C6JUP1 (Three-finger toxin 3FTx-1): located in, EXP PMID:21515432

Organism: Micrurus corallinus
